Inia geoffrensis: curated Gene Ontology annotations
Source: UniProt-GOA
Evidence codes: ISS sequence or structural similarity

NADH dehydrogenase (ubiquinone) activity (molecular function, GO:0008137)
- MT-ND4L (NADH-ubiquinone oxidoreductase chain 4L): enables, ISS

nitrite reductase activity (molecular function, GO:0098809)
- MB (Myoglobin): enables, ISS

oxygen carrier activity (molecular function, GO:0005344)
- MB: enables, ISS

peroxidase activity (molecular function, GO:0004601)
- MB: enables, ISS

removal of superoxide radicals (biological process, GO:0019430)
- MB: involved in, ISS

mitochondrial inner membrane (cellular component, GO:0005743)
- MT-CYB (Cytochrome b): located in, ISS
- MT-ND4L: located in, ISS

respiratory chain complex I (cellular component, GO:0045271)
- MT-ND4L: part of, ISS

sarcoplasm (cellular component, GO:0016528)
- MB: located in, ISS
